Organism: Homo sapiens
Source: Probes & Drugs

Targets (8):
- ALDH1A1 (aldehyde dehydrogenase 1 family member A1): biochemical pActivity 4.5
- KMT2A (lysine methyltransferase 2A): biochemical pActivity 5.45
- SMN1 (survival of motor neuron 1, telomeric): biochemical pActivity 4.9
- MAPT (microtubule associated protein tau): biochemical pActivity 5.22
- KDM4E (lysine demethylase 4E): biochemical pActivity 5.45
- MEN1 (menin 1): biochemical pActivity 5.45
- HPGD (15-hydroxyprostaglandin dehydrogenase): biochemical pActivity 4.6
- TP53 (tumor protein p53): biochemical pActivity 4.85

Compound: WAY-604914
